Organism: Mus musculus
Source: Alliance of Genome Resources disease annotations
Evidence codes: IEA electronic annotation

Associated genes (1):
- Tubb4a (tubulin, beta 4A class IVA): implicated via orthology, IEA based on TUBB4A (Hsa)

Disease: torsion dystonia 4
A dystonia that is characterized by progressive laryngeal and cervical dystonia (onset in the second to third decade of life) followed by involvement of other muscles, such as the neck or limbs that has material basis in autosomal dominant inheritance of heterozygous mutation in the tubulin beta 4A class IVa (TUBB4A) gene on chromosome 19p13.
Identifier: DOID:0090041
Synonyms: dystonia musculorum deformans 4; DYT4; hereditary whispering dysphonia; torsion dystonia 4, autosomal dominant; torsion dystonia 4, autosomal dominant type
Parent terms: is a autosomal dominant disease; is a Voice Disorders; is a Dystonia Musculorum Deformans
